Organism: Homo sapiens
Source: DISEASES (Jensen lab), knowledge channel; confidence from 1 to 5

Genes annotated directly: confidence 5, MedlinePlus (4):
CIITA, RFX5, RFXANK, RFXAP

Term: MHC class II deficiency
A severe combined immunodeficiency that is characterized by deficiency of MHC class II molecules that causes lack of immune protection against bacteria, viruses, and fungi and thus causes early death in childhood, and has material basis in autosomal recessive inheritance of mutation in the CIITA, RFX5, RFXANK, and RFXAP genes.
Identifier: DOID:5812
Synonyms: BLS
Parent terms: is a severe combined immunodeficiency
